Gene set: DG(16:0/0:0/16:1n7)
Species: Homo sapiens
Database: Harmonizome dataset HMDB Metabolites of Enzymes
Link: http://www.hmdb.ca/metabolites/HMDB56015
Set type: metabolite
Association: protein-metabolite associations by manual literature curation
Measurement: association by literature curation

Genes (108):
AGK, KSR2, DGAT2, PRKCQ, PNLIPRP2, ARHGEF2, STAC3, PLCB2, VAV2, LIPG, UNC13C, MOGAT1, DAGLA, PLCH2, PRKD1, ROCK2, CDC42BPA, UNC13B, MYO9B, ARHGEF28, DGKG, UNC13A, PRKCH, PRKCA, PLCB3,
BRAF, PRKD2, DGKA, PRKD3, PLCZ1, CHPT1, PLCD3, PLEKHM1, CDS2, LIPC, DGKB, MOGAT2, PNPLA3, ROCK1, PITPNM1, CDIPT, DGAT2L6, PLPP3, TRPC3, CEL, GMIP, SGMS1, PLCD1, CDC42BPG, DEF8,
RASGRP1, PLCD4, AWAT1, DGKI, TRPC6, PRKCG, LIPF, PNLIPRP1, RAPGEF2, PRKCI, CDC42BPB, DGAT1, PLCH1, PLPP2, DGKD, ARHGAP45, LPL, PRKCZ, DGKQ, SGMS2, PRKCD, PLCG2, PGS1, DGKE, TRPC7,
PLCB1, PNPLA2, RASGRP2, PLCE1, VAV3, PLEKHM3, PLCB4, LIPE, KSR1, GAL3ST1, DGKK, PRKCE, SLC27A1, PNLIPRP3, PLPP1, RASSF1, RAF1, TNS2, MOGAT3, PLCG1, PCYT1A, PNPLA4, CDS1, RASGRP4, PRKCB,
AWAT2, CIT, DAGLB, DGKH, PNLIP, AKAP13, ARHGAP29, ARAF
